Organism: Caenorhabditis elegans
Source: WormEnrichr library GO Biological Process AutoRIF
Set type: genes linked to the term through PubMed papers that mention both

Genes (66):
egl-3, daf-12, cyd-1, rme-1, nlp-8, sepa-1, daf-16, dod-24, lig-4, smc-5, myrf-2, npr-3, flp-18, daf-7, gld-2, brc-1, lin-41, meg-1, ced-2, dre-1, vab-9, rab-35, oma-2, cccp-1, ced-5,
ptr-4, nhr-23, sams-1, sax-1, cpl-1, avr-14, pash-1, egl-21, flcn-1, rme-4, tbc-10, wee-1.3, bec-1, him-6, ced-1, kgb-1, lab-1, sbp-1, arf-1, cacn-1, flp-21, cdk-1, alfa-1, nhr-8, cyb-3,
arf-6, lin-40, blmp-1, wve-1, dlg-1, myrf-1, lgg-1, rab-5, clec-60, npr-1, cdc-25.2, gld-1, cyl-1, spn-4, oma-1, lgg-2

Set: protein maturation (GO:0051604)
